spinocerebellar ataxia 36
Drosophila melanogaster, Alliance of Genome Resources disease annotations

An autosomal dominant cerebellar ataxia that is characterized by progressive ataxia, dysarthria, hyperreflexia, sensiorineural hearing loss and muscle atrophy, has material basis in mutation in the NOP56 gene.

Identifier: DOID:0050983
Synonyms: SCA36; spinocerebellar ataxia type 36
Parent terms: is a autosomal dominant cerebellar ataxia
Evidence codes: IEA electronic annotation

Associated genes (1):
- Nop56 (Nop56): implicated via orthology, IEA based on NOP56 (Hsa)
